LRRC3B (Homo sapiens): relations recorded in curated interaction databases

LRRC3B interacts with ANKRD13A (BioGRID) [PMID 33961781]; CD37 (IntAct/BioGRID) [PMID 32296183]; DNPEP (BioGRID) [PMID 33961781]; EMP1 (IntAct/BioGRID) [PMID 32296183]; FOXR1 (BioGRID) [PMID 25609649]; IMPACT (BioGRID) [PMID 33961781]; LNX1 (BioGRID) [PMID 22889411]; MS4A13 (IntAct/BioGRID) [PMID 32296183]; ODR4 (BioGRID) [PMID 33961781]; PKLR (BioGRID) [PMID 33961781]; SIN3A (BioGRID) [PMID 12391155]; TMEM220 (IntAct/BioGRID) [PMID 32296183]; TMEM60 (IntAct/BioGRID) [PMID 32296183]; UBE2S (BioGRID) [PMID 33961781]; YIPF6 (IntAct/BioGRID) [PMID 32296183].